Regulator: mmu-miR-411-3p
Species: Mus musculus
Database: RegNetwork

Targets (39):
Phf21a Rab21 Papolg Ugdh Dusp10 Plch1 Adgrb3 Pfn2 Rc3h1 Zfp532 Tceal9 Rbm26 Ankhd1 Ass1 Kcmf1 Kdm7a Lrrc4c Dach2 Ubr5 Grm3 Prr7 Ankrd17 Fam174a Lhx6 Mtss1
Skida1 Sec24b Csnk2a2 Ptpn9 Jmjd1c Prdm16 Itfg1 Col24a1 Sall1 Dcun1d5 Sumo2 Tmed9 Atp6v1g1 Sltm
